ALK (ALK receptor tyrosine kinase)
Homo sapiens, KEA3, Cheng.PPI library

Content: binding partners compiled by Cheng and colleagues

Interacting proteins (46):
- NPM1 (nucleophosmin 1)
- MAP3K1 (mitogen-activated protein kinase kinase kinase 1)
- MYBPC3 (myosin binding protein C3)
- IRS1 (insulin receptor substrate 1)
- PTPRG (protein tyrosine phosphatase receptor type G)
- GRB2 (growth factor receptor bound protein 2)
- JAK3 (Janus kinase 3)
- EPHA1 (EPH receptor A1)
- TNFRSF8 (TNF receptor superfamily member 8)
- ATP2A1 (ATPase sarcoplasmic/endoplasmic reticulum Ca2+ transporting 1)
- PLCB2 (phospholipase C beta 2)
- PTPRB (protein tyrosine phosphatase receptor type B)
- MYLK (myosin light chain kinase)
- GAK (cyclin G associated kinase)
- MDK (midkine)
- SOCS1 (suppressor of cytokine signaling 1)
- IKBKG (inhibitor of nuclear factor kappa B kinase regulatory subunit gamma)
- MAPK1 (mitogen-activated protein kinase 1)
- MAP2K7 (mitogen-activated protein kinase kinase 7)
- SHC3 (SHC adaptor protein 3)
- SMC6 (structural maintenance of chromosomes 6)
- PDX1 (pancreatic and duodenal homeobox 1)
- PTPRJ (protein tyrosine phosphatase receptor type J)
- RAB35 (RAB35, member RAS oncogene family)
- TNK2 (tyrosine kinase non receptor 2)
- PIK3CB (phosphatidylinositol-4,5-bisphosphate 3-kinase catalytic subunit beta)
- MAP3K3 (mitogen-activated protein kinase kinase kinase 3)
- ZC3HC1 (zinc finger C3HC-type containing 1)
- MAPK8IP3 (mitogen-activated protein kinase 8 interacting protein 3)
- PTN (pleiotrophin)
- PLCG1 (phospholipase C gamma 1)
- PTPRZ1 (protein tyrosine phosphatase receptor type Z1)
- IRS4 (insulin receptor substrate 4)
- VAV3 (vav guanine nucleotide exchange factor 3)
- SHC1 (SHC adaptor protein 1)
- PIK3R1 (phosphoinositide-3-kinase regulatory subunit 1)
- STAT3 (signal transducer and activator of transcription 3)
- ERRFI1 (ERBB receptor feedback inhibitor 1)
- RAD17 (RAD17 checkpoint clamp loader component)
- MAP3K5 (mitogen-activated protein kinase kinase kinase 5)
- JAK2 (Janus kinase 2)
- EIF4B (eukaryotic translation initiation factor 4B)
- MEP1B (meprin A subunit beta)
- SOCS5 (suppressor of cytokine signaling 5)
- CENPF (centromere protein F)
- KRT74 (keratin 74)
